muscle cell of abdominal 1 ventral longitudinal muscle 3
Drosophila melanogaster, Alliance of Genome Resources curated wild-type expression

Any muscle cell (FBbt:00005074) that is part of some abdominal 1 ventral longitudinal muscle 3 (FBbt:00058475).

Identifier: FBbt:00000653
Synonyms: A1 VL3 cell
Parent terms: is a muscle cell of A1-7 ventral longitudinal muscle 3; is a abdominal 1 ventral longitudinal muscle cell; part of abdominal 1 ventral longitudinal muscle 3

Genes expressed here (2):
- nSyb (neuronal Synaptobrevin): (embryonic stage, immunohistochemistry) PMID:9482790
- Ptx1 (Ptx1): (embryonic stage 16, in situ reporter) PMID:9431811
